Organism: Drosophila melanogaster
Source: Gene Ontology annotations
Aspect: biological process
Evidence codes: IEA electronic annotation; IMP mutant phenotype

Genes annotated directly (3):
- Fur1 (Furin 1): involved in, IMP PMID:25723514; IEA
- ICA69 (Islet cell autoantigen 69 kDa): involved in, IMP PMID:28455372
- Neto (Neuropilin and tolloid-like): involved in, IMP PMID:25723514

Further genes annotated to more specific terms (2):
pod1, Smn

GO term: glutamate receptor clustering
The neurotransmitter-gated ion channel clustering process in which glutamate receptors are localized to distinct domains in the cell membrane.
Identifier: GO:0097688
Synonyms: glutamatergic receptor clustering
Parent terms: is a neurotransmitter-gated ion channel clustering
Child terms with annotated genes: AMPA glutamate receptor clustering (2)
